Gene class: Behavior
Species: Homo sapiens
Database: Human Protein Atlas

Genes (8):
- HTR1A (5-hydroxytryptamine receptor 1A)
- HTR1B (5-hydroxytryptamine receptor 1B)
- HTR2B (5-hydroxytryptamine receptor 2B)
- HTR2A (5-hydroxytryptamine receptor 2A)
- HTR2C (5-hydroxytryptamine receptor 2C)
- OPRL1 (opioid related nociceptin receptor 1)
- OPRK1 (opioid receptor kappa 1)
- USP46 (ubiquitin specific peptidase 46)
